GO term: cellular response to amino acid starvation
Species: Canis lupus familiaris
Database: Gene Ontology annotations
Description: Any process that results in a change in state or activity of a cell (in terms of movement, secretion, enzyme production, gene expression, etc.) as a result of deprivation of amino acids.
Identifier: GO:0034198
Parent terms: is a cellular response to starvation; is a response to amino acid starvation
Child terms with annotated genes: cellular response to leucine starvation (9)
Aspect: biological process
Evidence codes: IBA biological aspect of ancestor; IEA electronic annotation

Genes annotated directly (1):
- TRIM32 (tripartite motif containing 32): involved in, IBA

Genes annotated directly: involved in, IEA (23):
A0A8I3P1P7 ATF3 ATF4 CASTOR1 CDKN1A DAP DAPL1 EIF2AK3 EIF2S1 FLCN MAP3K5 MAPK1 MTOR NPRL3 RRAGA RRAGC RRAGD SAMTOR SESN2 SESN3 SZT2 TFEB WDR59

Genes annotated directly: involved in, IBA; IEA (8):
- DEPDC5 (DEP domain containing 5, GATOR1 subcomplex subunit)
- GCN1 (GCN1 activator of EIF2AK4)
- ITFG2 (integrin alpha FG-GAP repeat containing 2)
- KICS2 (KICSTOR subunit 2)
- KPTN (kaptin, actin binding protein)
- MIOS (meiosis regulator for oocyte development)
- NPRL2 (NPR2 like, GATOR1 complex subunit)
- WDR24 (WD repeat domain 24)

Further genes annotated to more specific terms (4):
- SAR1A (secretion associated Ras related GTPase 1A)
- SAR1B (secretion associated Ras related GTPase 1B)
- ATF2 (activating transcription factor 2)
- SESN1 (sestrin 1)
